ZNF513 (zinc finger protein 513)
Homo sapiens, ChEA3 tissue library, pancreas

Content: genes co-expressed with the factor in samples of this tissue

Co-expressed genes (300):
SPPL2B, ZNF316, PICK1, FHIP2B, TMEM259, TEPSIN, TP53I13, CAPN10, PLXNB1, CHKB, AKAP17A, RAB40C, RHOT2, DOCK6, CLASRP, DGKQ, AKAP8L, UBALD1, LLGL2, SLC25A29, SPSB3, HGS, DENND6B, PLA2G6, LZTS2,
ACAP3, SGSM3, ZFTRAF1, SH2B1, MAPK8IP3, MAU2, TECPR1, ZSWIM8, RGL2, RP11-274B21.3, ZMIZ2, KMT2B, PACS2, E4F1, ATG4B, YJU2B, CDK10, HDAC10, TSC2, KIFC2, RABEP2, MAN2C1, FAM193B, MIB2, TUBGCP6,
TRAPPC14, LRSAM1, IDUA, CNKSR1, SHC2, GGA1, RFNG, ULK3, ARHGEF16, MZF1, SGSM2, ARFGAP1, TAF1C, MIGA2, PTOV1, SH3GLB2, THBS3, AC093838.4, DUS1L, WASH2P, NBEAL2, DENND4B, ZNF276, FAAP100, HEXD,
INTS11, IL17RC, CICP14, VPS9D1, SELENOO, ZBTB48, ARHGEF1, INPP5E, ZGPAT, REXO1, PFKL, ZNF335, PILRB, MROH1, AGAP3, ZNF444, ABCC10, CEP170B, ARRDC1, CC2D1A, PCED1A, RASSF7, NPEPL1, NPDC1, ZNF205,
GRAMD1A, D2HGDH, NCKAP5L, SNAPC4, C1orf159, HIP1R, PIGQ, PNPLA7, ANO8, PPP1R16A, ANKS3, CCDC57, WASH7P, ZNF692, SIRT7, CABIN1, ADAT3, SIN3B, TBC1D17, UCKL1, LZTR1, NEIL1, PNPLA2, POLM, LIME1,
ATP13A1, FCSK, TMEM175, EME2, FASTK, AP1G2, SPATA20, CENPT, RFX1, AGAP6, FHIP1B, TMEM198B, COQ8B, NOXA1, HSF4, CSNK1G2, RP5-1187M17.10, STK36, PHYKPL, ABHD17A, CACNB3, PRKRIP1, CXXC1, ZDHHC8, DGAT1,
MTMR9LP, MYO15B, CLCN7, KLC4, PIDD1, STK11, CLK2, DCAF15, PLXNA3, CRACR2B, WASH6P, PI4KAP2, KMT5C, FBXL8, TCIRG1, RING1, RALGDS, TRPM4, RECQL5, TSNARE1, ZACN, DDX51, WDR13, STK25, FAM156B,
PPP1R12C, ENGASE, SCRN2, CIAO3, LCAT, CROCC, PPIL2, PGAP6, LPAR2, TAFAZZIN, OBSL1, DMPK, MAMDC4, NAA60, LMBR1L, SRC, FZR1, BICRA, BRF1, DMWD, CFAP410, RHPN1, ANAPC2, MXD4, LRRC14,
CCDC24, RAB11FIP3, SIGIRR, TLE2, USP20, DNAH1, LPIN3, TYK2, MRI1, ELMO3, FRS3, AGAP5, ACADVL, MTA1, FAAH, FCHSD1, SHROOM1, TOP3B, SLC12A9, MAP2K7, BCL3, ADCK5, PLEKHM1P1, TRABD, CAPN15,
AHSA2P, PRR5, PPP6R2, WBP1, MED25, RTEL1-TNFRSF6B, SAP25, ADAMTS13, CYBC1, MNT, MYL5, ANKRD11, TMEM63A, GDPD5, LMF2, EML3, SLC8B1, TNFRSF14, KLHL17, ACBD4, GLI4, SPRN, RP11-514P8.6, CRTC1, PNKP,
ESRP2, PGGHG, TMEM86B, LENG8, MGRN1, NRBP2, CDK9, APBB3, CDK5RAP3, SNRNP70, OGFR, NFKB2, TRMT2A, CTBP1, SYMPK, ZBTB17, STAT6, NPIPB3, CPT1B, WASH3P, POLRMT, RP11-231C14.4, GET4, RGL3, ERN2,
CCNL2, WDR90, ATG16L2, STK11IP, PKD1P6, TEAD3, LMF1, GIGYF1, ANKRD13D, SLC39A13, ABTB1, TMC4, CPSF1, LRRC75B, NEK8, PRR12, HNF1A, BRAT1, SBF1, LRCH4, DRC4, PLEKHH3, MICALL2, EXD3, FBXW5
